# nutrient uptake: increased (arginine)

Organism: Saccharomyces cerevisiae S288C
Source: Saccharomyces Genome Database phenotype annotations

Genes whose perturbation gives this phenotype (1):
- BTN2 (Btn2p): null, classical genetics PMID:12456008

Parent terms: is a nutrient uptake: increased
